Organism: Xenopus tropicalis
Source: Gene Ontology annotations
Aspect: molecular function
Evidence codes: IBA biological aspect of ancestor

Genes annotated directly (1):
- kcnma1: enables, IBA

GO term: large conductance calcium-activated potassium channel activity
Enables the transmembrane transfer of potassium by a channel with a unit conductance of 100 to 220 picoSiemens that opens in response to stimulus by concerted actions of internal calcium ions and membrane potential. Large conductance calcium-activated potassium channels are less sensitive to calcium than are small or intermediate conductance calcium-activated potassium channels. Transport by a channel involves catalysis of facilitated diffusion of a solute (by an energy-independent process) involving passage through a transmembrane aqueous pore or channel, without evidence for a carrier-mediated mechanism.
Identifier: GO:0060072
Synonyms: BK calcium-activated potassium channel activity; BK KCa channel activity; large conductance KCa channel activity
Parent terms: is a calcium-activated potassium channel activity
